# Imp2, Blood

Organism: Homo sapiens
Source: singleCellBase
Tissue: Blood

Markers, PMID 31270458 (1):
- MPO (myeloperoxidase)

Papers: Somatic mutations and cell identity linked by Genotyping of Transcriptomes
